# cell surface receptor protein serine/threonine kinase signaling pathway

Organism: Xenopus laevis
Source: Gene Ontology annotations
Aspect: biological process
Evidence codes: IEA electronic annotation

The series of molecular signals initiated by an extracellular ligand binding to a receptor on the surface of the target cell where the receptor possesses serine/threonine kinase activity, and ending with the regulation of a downstream cellular process, e.g. transcription.

Genes annotated directly: acts upstream of or within, IEA (22):
- acvr2b.L (activin A receptor type 2B L homeolog)
- bmpr2.L (bone morphogenetic protein receptor type II L homeolog)
- acvr2a.S (activin A receptor type 2A S homeolog)
- tgfbr2.S (transforming growth factor beta receptor 2 S homeolog)
- acvr1b.L (activin A receptor type 1B L homeolog)
- acvr1b.S (activin A receptor type 1B S homeolog)
- bmpr1b.L (bone morphogenetic protein receptor type 1B L homeolog)
- acvr2a.L (activin A receptor type 2A L homeolog)
- gdf5.S (growth differentiation factor 5 S homeolog)
- tgfbr2.L (transforming growth factor beta receptor 2 L homeolog)
- bmpr2.S (bone morphogenetic protein receptor type II S homeolog)
- runx2.L (RUNX family transcription factor 2 L homeolog)
- acvr1.L (activin A receptor type 1 L homeolog)
- acvr2b.S (activin A receptor type 2B S homeolog)
- gdf5.L (growth differentiation factor 5 L homeolog)
- acvr1.S (activin A receptor type 1 S homeolog)
- tgfbr1.S (transforming growth factor beta receptor I S homeolog)
- bmpr1a.L (bone morphogenetic protein receptor type 1A L homeolog)
- acvrl1.L (activin A receptor like type 1 L homeolog)
- bmpr1a.S (bone morphogenetic protein receptor type 1A S homeolog)
- bmpr1b.S (bone morphogenetic protein receptor type 1B S homeolog)
- tgfbr2l.L (transforming growth factor, beta receptor 2 like L homeolog)

Further genes annotated to more specific terms (23):
ventx1.L hes4.S nlk.2.S ventx1.S ventx3.2.S bmp7.S lif.L nodal1.L smurf1.L foxf1.L foxh1.2.L ventx1.2.S smad2.L rspo2.L bmp7.L ltbp1.L gdf6.L smad1.L foxf1.S smad1.S ltbp1.S rbpms2.S foxh1.L

Identifier: GO:0007178
Synonyms: transmembrane receptor protein serine/threonine kinase signalling pathway
Parent terms: is a enzyme-linked receptor protein signaling pathway
Child terms with annotated genes: SMAD protein signal transduction (2); transforming growth factor beta receptor superfamily signaling pathway (27)
